Factor: HNRNPK (heterogeneous nuclear ribonucleoprotein K)
Organism: Homo sapiens
Source: GTRD 20.06 (part 2 of 4)
Method: at least one ChIP-seq meta-cluster of the factor in the promoter, -1000 to +100 bp from the transcription start site

Bound genes, continued:
ENSG00000239919 RNU5E-1 COPZ1 SPMIP4 AQP4 KDM4A SAR1A CRAT RPL9P27 CRTC1 MT1A PARP1 ADAMTS7 ABCC6 PIEZO1 LOC101928450 TMEM255A AL591845.1 ENSG00000230530 LPAR2 ZDHHC21 DHRS12 PROCA1 ENSG00000254894 KLHL24
CACNA1A NUP58 RFC3 CAPN7 FAM151B-DT TBC1D17 AFF4 PGD LINC01132 SPRING1 HNF1A PDXP ENSG00000228323 NRARP FAM149B1 LRRC8D PAX1 EIF4EBP2 BRSK2 MAPK14 PLCB4 TFAP4 SNORA16A CEACAM16-AS1 LOC124900262
FHAD1 CHTF18 ENSG00000236869 SLC39A13-AS1 CA11 NDUFV2 LIMK1 MIR3913-1 ENSG00000270912 RAD21 PHLDB1 AC007272.1 OSBPL3 CELSR3 LINC02263 ADCY6 OTUB1 GFOD2 SKIL P3H4 RBFA SNORC ENSG00000181741 NOP16 EMX2
CIC STUM TRIM45 TSNAXIP1 ENSG00000265451 B4GALNT4 PDCD1 SLC30A3 SNRPB2 TOR1A CINP PCNX1 PAIP1 CMTM8 HECA RMND5B TRAM1 ENSG00000273004 ME1 TENT5C ATOH8 LOC101927702 NF2 ENC1 ZFP30
CEP131 EEF1D CATSPERQ RPS12 ENSG00000249740 RGL2 TBKBP1 DXO UPF1 RAI1 PRRT4 C19orf12 FXYD5 POLG PRKAA2 MARCHF5 ARHGEF16 PALB2 SF3A1 LINC01359 COG1 CDKN2C MARCHF3 CELF6 SUCO
AIF1L MOB3B SHH ENSG00000255121 SOX11 ENSG00000255145 ABHD18 TMEM120A DMTF1 SNAI3 GUK1 KLHL25 NUP93-DT POLG2 NF1P6 CDC16 EPB41L4A CAMK1 GPHN ENSG00000225914 FOXN2 CSPG4 NPL NID1 AC093010.3
COLEC11 NRG1 TCF12 LSM5 MAPK9 ASXL3 RNU4-2 NFATC3 ENSG00000227438 GPRIN1 L1CAM DNAI7 ZNF507 SLC22A6 EPHA2 ACTA2 PNRC1 POGLUT1 C7 AC009570.1 SH2D5 CAND1 AC022007.1 ENSG00000256594 TEAD4
PEX11B ENSG00000258539 CHIC2 GGACT DTX3 TBK1 ENSG00000242242 POU4F1 RUFY2 ENSG00000280420 GAB1 PPP5D1P AACS NRL LTBR WNT7B ZNF8 AC073508.3 LINC01144 AC027307.3 SCAMP3 CMBL KDM1A CTBS TSTD2
PAQR9 PFKM EFNA4 ZFYVE19 TUBA4B RUFY1 BMP6 FAM117A MPHOSPH10 AC004803.1 AL132712.1 MYL12-AS1 SNORD42B ENSG00000272772 SNRPG ENSG00000235042 PITX1-AS1 HAND2 MAGI3 AC006511.4 MSL1 TYW5 ABL2 CNOT9 SAAL1
FKBP10 WNT9B CATSPER2P1 ETV5 FHOD1 BICRA-AS2 LMO7 HOXD11 ENSG00000260338 CSGALNACT2-DT PABPC4 KRT10-AS1 RNVU1-32 PHLDB3 REL TMEM234 NTRK3 AC008403.3 ENSG00000227747 PSMD7 CREG1 KDM5B RPL21P101 ENSG00000231856 CHMP6
RALB RPN2 ZNF84 ELF1 RBM38 OGDHL LOC124904917 FCGRT AC010913.1 RC3H1 PHF11 MTMR10 ENSG00000271380 TP53TG5 PTMS ENSG00000272259 NRN1 AL161640.1 MILR1 LMX1B-DT MTG1 C17orf75 PCGF2 EHD2 ENSG00000233639
IRF2BPL RPSAP31 CRTAC1 TNIK AGPAT5 MIR4500HG ADGRE3 ENSG00000272752 AL662844.4 PLXND1 SCN2B ADH5 SYBU MKLN1 PPP1R13B-DT SLC44A3 CHD9 PDK2 MIR142HG AC023509.3 PTPN1 LMF1 STAP2 AK3 ENSG00000111671
SLC9B2 MAN1B1-DT UTP15 ENSG00000270084 STEAP1 RN7SL851P MAP2K3 ADO ENSG00000235386 ARL4D KIAA1958 POLK Metazoa_SRP MCRIP1 FBXL17 EMC1 LYST-AS1 THBS1 MMP15 PVT1 FAM78A MIR6777 SLURP1 NDUFA6 CUL4B
LITAF ENSG00000260782 ZFP36L1 IDI1 AKAP1-DT SNX22 ENSG00000141858 MSANTD3 MPLKIP MPP1 ENSG00000273734 THAP6 PDE11A ENSG00000254732 PDCD6IP MTHFD1 FKBP7 COQ6 AC018558.1 ACAP2 ADAMTS6 FBF1 ENSG00000271714 LINC02722 BAK1
PRRG1 SNHG3 ARHGEF9 ENSG00000256678 MIRLET7I ENSG00000254610 TMEM161B MOB3C TWF2-DT KCNJ11 PDXDC2P AP1M1 ENSG00000272459 PRAME-AS USP2 RTKN AANAT ALCAM ENSG00000220600 CEMP1 PPFIA2-AS1 DLG5 ENSG00000249679 MBD2 GPT2
SMS RSF1 HSPA12B LOC105370947 C6orf136 C19orf81 HCFC1 RNU7-20P AGXT IL12RB1 TP53I3 PRCD GLCCI1 DIAPH1 ELF4 VPS37A GFPT1 TRAF3 TLR5 RLF MEN1 LINS1 TNFSF12-TNFSF13 CNST ENSG00000230695
NANOS1 GTF3C5 CT62 SNX7 PTGR3 SLC25A25 ENSG00000264148 OTUD3 KLHL27 SLC25A12 SRSF12 HIP1 ENSG00000175170 MYO7B POLM CCDC57 DCTN2 SETD5 KAT2A IER3IP1 ENSG00000280406 NKIRAS2 AC026458.2 ENSG00000283411 ENSG00000266950
RBM26 HEXIM2-AS2 KDM3B AC092675.2 AC104118.1 ENSG00000262730 ARL8B EARS2 TENM3 JMJD1C PIM1 TADA2B PAFAH1B3 ENSG00000279212 AKAP12 STC2 RPL7A SHISA4 SENP5 PRNP ENSG00000275198 ARHGEF2-AS2 NEBL MIR5588 CCDC69
CGN MIR200A UFD1 FNTA NISCH KTN1 ENSG00000235159 ENSG00000279465 ETF1 KIF26B CENPS-CORT AFDN KCNE3 RALGAPB DHDDS ERI1 MIR6821 MAP3K20 ARL4C BOP1 AS3MT CLIC4 PDPR2P RFK MRPS5
HOXC13 MMP2 SENP1 PRELID3A POLH PPM1N THAP11 TGFBR3L POR ARMH1 CELSR1 PTGES2-DT SLIT3 ATP5PF RIMKLA TIPE1 IFT54 C8orf82 HENMT1 TMEM53 C5orf24 AC069148.1 MCPH1-DT FMNL3 ZNF790
ST3GAL1 CLK2 FICD GLMP VAV2 PIN1 RBMS2 LARP4B-DT ACAA1 LINC00477 IFNGR1 TOR1B ENSG00000249494 UTP4 VASN FIGN KLF11 GET4 AHCYL2 VASH1 ENSG00000274879 F8 ENSG00000158169 FAM219B PDE4C
ZNF213 UBE2R2 RAP1GAP OPRL1 SCRN1 PAQR7 SFRP4 PECR NUDC KCNJ15 USP6NL-AS1 IL23A TMEM170B RNU6-992P PIK3R3 FOXA1 ARHGAP20 KSR1 GATA2 ROM1 COA7 POLR3C PPP2R2D ATP5MK SERINC5
NCOA1 SP9 ABR RALGAPA1 ENSG00000234177 KCTD17 AMBP ZNF354B SLC30A4 DNAJC5 RAG1 GIT1 PDGFA-DT ENSG00000233825 MIR219A1 PKNOX2 MLEC SMPD4BP ADAMTS16 CAMTA1 AL442128.2 NFIC RNU6-633P IL5RA ARHGEF25
TUBGCP2 KIF5A P2RX4 AC106820.4 MIER1 EIF5B UBC AC064836.3 ACTR3 KCND3-AS1 RIBC2 SLC44A1 PLEKHM3 SLC35F5 KIF1A PDSS1 SAP30 RHEB COMMD3-BMI1 ERMARD HECTD3 ENSG00000248121 NCKAP1 WDR48 TMEM167B-DT
DDX11L17 BAZ2B DHRS4 KCNS1 SLC9B1 NPB AC124784.1 FNDC3B ENSG00000248015 ACOX1 ENSG00000276919 BBS4 PLA2G15 AC022509.3 LOC101929270 RNF103-CHMP3 RPL21P62 WDR90 AC104564.2 CCDC47 MAN2A2 NSUN4 IL4I1 AC009093.2 ENKD1
POLR2H KCNAB3 RPSAP34 ANKRD66 FAM216A IDNK SLC12A4 AC073283.2 PKN2 TSNARE1 ACHE MBNL1 RUBCN METTL5 ADAM22 BCORL1 OGFOD2 ENSG00000232546 AC244453.2 DBH-AS1 ARRDC3-AS1 ENSG00000263307 SBNO1-AS1 KLHL22 ZBED1
MSI2 LNX2 MIR5087 HARS2 PPP1CB TES SYT2 CKAP4 LINC00680 CERS4 DUS1L GPR143 ATAD2 ARPP19 ENSG00000248587 RMP64 HEY1 MIR124-1HG ENSG00000253133 CSPP1 ATPAF2 TEAD2 BAP1 ICA1 ENSG00000259349
CNTLN SVOP PITPNC1 GDE1 CCDC134 PIWIL4 ATP6V1H ASS1 RPS19 GRK5 AFF1 ENSG00000221857 ADORA2B TENT2 AC009163.7 FZD5 ENSG00000270753 INTS14 RAB28 FAHD2A TC2N HDAC1 ENSG00000233367 AL031432.3 C8orf88
MTCO1P17 OARD1 IGF2 ST13 LPCAT4 DPP7 NCAPH2 PDZD8 UQCRH CNTFR AL022322.1 LTN1 EVA1A-AS VMP1 RNF216 AC012360.2 CHST14 ENSG00000237746 ZBTB20-AS4 NR1D2 PPM1H SFXN4 RASD1 GALNT1 ZNF33B
LRRC8B CROCC LRP3 KCNC1 TSPAN17 KBTBD11-OT1 DHRS7 AP5Z1 CYP24A1 NUBP2 ACTL6A PRSS12 FMNL2 MOCS2-DT ENSG00000274605 NFE2L1-DT ST3GAL4 NXPH1 SYT7 MEF2C-AS1 HERPUD2-AS1 PURB DBNDD1 C5orf63 DROSHA
APTR NDEL1 IQCH FBXO9 SCUBE3 SCAP AC005332.4 EIF2B4 SCN1B ATAT1 TLCD3B ITGA9-AS1 MTA1 ARID2 DDX25 ELOVL3 ELOF1 ABTB1 ITGB5 ZNF605 LAMA3 TACC3 GSKIP CLPTM1 FAM20C
TSC22D2 LRRC20 SLC25A22 SC5D ASH1L RRP8 SLC39A10 UNG ST6GALNAC2 ENSG00000252139 TBXAS1 AP2A1 ZBTB16 ENSG00000223478 SNAP25-AS1 HNRNPA1 HEPN1 HGFAC DPY19L2P3 SLC35B2 TMEM72-AS1 MIR760 CCL26 DANCR TNIP2
RGS10 MAGEF1 GALNT7 LINC01337 ENSG00000279756 ZIC2 GOLGA8B UEVLD SETBP1 NOP56 PTPRJ HACE1 ZBTB49 ERI3 HOOK3 BAG1 ARHGAP45 ENSG00000244627 SOCS2-AS1 ENSG00000274922 HAUS3 NDUFAF3 VPS26B PCIF1 AL049796.1
MOGS STKLD1 AC007029.1 SPAG1 SEC23A PDGFC BIN3 RRM2B PRKACB ENSG00000237298 CDK12 SYT3 RBM22 SH3GLB1 MAZ ENSG00000266501 C9 NTHL1 ACVR1 AC245884.1 ENSG00000163602 DLG3 RNF2 ZNF652-AS1 CCDC183
RAC1 FMNL1 ARHGEF11 FOXL2 CRYZL2P BABAM2 GPR153 MCIDAS ACTN1 PRRC2A AL137060.3 ENSG00000272383 UBA2 GSPT1 LSM4 AL138762.1 BUB3 BRAT1 FADS3 CD6 AL161756.1 SMG1 ZIM2 COG6 NEURL3
CCNL2 CASD1 CLLU1-AS1 SH2D4A FCHSD2 ERICH1 ENSG00000182621 PLPPR2 SH2B2 ZNF467 SATB2-AS1 CCDC136 ENSG00000232104 SDHAP3 ATP6V0A2 NALF2 RASSF1-AS1 STMN1 JPH3 METTL1 ISG15 KCNMA1-AS1 ENSG00000279063 PSME3 LDHA
DNAJC19 MRPL20-AS1 ENSG00000226200 BX546450.1 AC008067.1 ENSG00000267416 RGS12 NOL7 RIC1 DLGAP4 H2BC13 LETM1 ENSG00000257520 PSAT1 ENSG00000272853 ZNF660 POGK TPMT TMEM120B ASAP2 MCOLN1 COPRS RPS17 CST4 TRAV27
LIF NEDD8-MDP1 NQO2-AS1 XPNPEP1 TEFM SIRT2 CDKN3 ITGB4 ABHD11 TMEM214 MSH6 SOCS4 LOC101927847 FUZ TMEM114 ZNF575 GOPC ENSG00000233871 ENSG00000205534 ST3GAL3 LOC100129434 TRNP1 BCL2L11 NLK GPD1L
FAM47E SNTG2-AS1 ENSG00000228274 TMT1A OSBPL7 TSPAN18 SFPQ DGKI RNU4-84P DNAJC25-GNG10 DDX6 ENSG00000257465 JARID2-AS1 SNX19 GAMT ILDR2 RNU6-628P AP003068.1 ENSG00000279798 CUEDC2 ANKRD37 CHEK1 PPIL1 CDK19 INTS13
KAZALD1 SMAD6 BHLHE22-AS1 TIPE3 RPP25L TMEM259 MANBA PALS2 ADPGK CAPNS2 EFCAB14 EPN2 SYT9 ENSG00000231793 AC079313.2 CDKN1C RPS6KL1 ENSG00000256343 SOCS3-DT COQ8A SLC7A2-IT1 SLC31A2 LINC01551 LOXL4 LRRC57
SLC49A4 AC017104.1 KLHL21 P4HB ELMOD1 DUSP1 COL9A2 GBX2 RNF217 BX284668.6 ZDHHC9 WIZ EHBP1-AS1 PTPRN GPRIN2 NABP1 SELENOH TCP11L1 JMJD1C-AS1 SH3TC1 MYH9 PRANCR PDE3B SLC25A4 DPP4
ENSG00000259251 ZNF292 MAP2K1 NDUFV1-DT MORN5 ERBIN ENSG00000268723 RBFOX1 MIS12 OLFM1 TMEM164 NPC1 MRPS17 C19orf67 CCDC66 EXOC3L4 CFAP53 TYRO3 WDTC1 AL080276.2 AC007834.1 HDAC10 ATP1A3 ENSG00000283233 ENSG00000245059
ENSG00000261220 MAN1B1 MBIP ANKRD23 WAPL ENSG00000204365 ENSG00000259635 PAQR9-AS1 COG8 ENSG00000279271 ZHX1 AL513211.1 GID8 FXR1 SLC25A11 RNVU1-27 PSMA7 TRMT2A DIP2A DHX35 TMEM25 UBE2Q2P1 MAPK6-DT LINC00467 ITGB1BP1
ENSG00000246560 SELENOF AL078581.3 ENTPD7 ZMAT3 SLC25A33 VWA5B2 ENSG00000215440 PITHD1 AKT2 ENSG00000218676 TIMM13 WT1-AS KDM7A-DT NAA20 HAPLN1 POLE3 ENSG00000244153 ZNF252P ENSG00000201308 AP5S1 COX5A ENSG00000226747 ACOX3 ENSG00000267656
MED13L EGFL8 AGAP3 FGF9 PRDX5 DNPEP NACAD ITGB1-DT KDM1B MIR5787 SLC4A8-AS1 USP47 MLYCD SENP3 BFSP1 PARD3B AC133550.3 AP001372.1 TRIR FOXC1 MCM8-AS1 THAP2 FKBP9 MBNL3 WWC2-AS2
ATP6AP1 NECAB2 BCAN SKA1 HSBP1L1 DMXL1 AZI2 AVPR1B-DT MFSD11 ORC6 PRKCB MTCO1P47 LOC124900457 HDDC3 NLN CCDC142 SNRK ARHGAP24 IQCK AP003680.1 TEDC1 MIR1538 SFR1 SOCS7 TRIM46
ENSG00000254572 EBF1 ENSG00000224441 MAFK DPH6 TTLL3 GULP1 ZNF565 SMUG1 AF213884.3 EFCAB13 RDH14 USP14 RPL19 BPTF ELOA-AS1 ATP5PD DLG4 CELSR2 CENPA MFSD2A WHSC1L2P PIGG PLCXD2 PALS1
POLR2B AC114956.3 MED30 LINC02840 MRPL38 AC025165.4 NOG ZNF232-AS1 RBM15B GLTC1 COBL CYRIB ZBTB24 MEAF6 SNAP29 CYB5R4 PIGS ENSG00000169093 AC020558.1 FANCA DTD1 IFT122 LY6S-AS1 SEC13 SLC25A28
INTS6P1 SPTB RAB11B-AS1 KIAA2012 ACADSB KPNA2 GPX2 ANPEP LIMD2 PTPMT1 EDARADD LINC01276 ENSG00000259755 HPSE ENSG00000226864 CCDC97 ENSG00000263749 SPOPL TMEM74 SEL1L LINC02980 ZNF12 DGAT1 RPIA PHF19
ANAPC16 PBX1 MIR320A TXNDC15 SWT1 ETV2 VPS9D1 GJD2 HAUS5 ENSG00000186854 ENSG00000206828 AC010761.6 TMCC2 KLHDC1 ABCD4 KCNT1 CTSD RNA5SP244 LINC01409 ZEB2-AS1 YIPF4 GTF2H3 AC022098.4 CAMK1D GXYLT1
TSHZ2 PLEKHH2 LINC00237 NUMA1 PYCR3 CITED2 MAGI1 AC092807.3 RGCC SLC9A5 MICAL3 RHPN1-AS1 MYADM LINC01022 GRIN2A DNPEP-AS1 GINS4 MIR4512 DLX1 PHTF2 ENSG00000226072 SERHL ILRUN-AS1 OSTM1 PDLIM2
FRAT1 TAGAP-AS1 RNF152 ENSG00000271741 MLXIP BDKRB2 NIPAL1 EFCAB6-DT ABCA2 MLLT6 CIMAP1B SPATA1 TOMM20 WAC ENSG00000231875 DENND5B-AS1 CLTCL1 CHKB-DT SLCO4C1 SLC36A4 SNHG1 DLEU2 OCIAD1 COX6B2 TBX6
PDCD10 B3GALT9 PSMD11 LRRC71 ZNF433-AS1 ICAM4 RSPH3 CXCL16 ABCC5 ARL6IP1 SLC5A2 GPX4 SMYD2 CALR3 CNIH1 MCF2L2 PPP1R14B FOXO4 CXXC1 CNTN1 NHERF1 AC002456.1 RAPGEF4 PARK7 POLD2
AC096649.1 RO60 POLD1 CFAP74 RFTN2 AP001437.1 ENSG00000262470 ATOX1 GNPTG ADAMTSL3 KLK3 COLCA1 CASP9 FGFR1 GRM8 THAP5 TVP23C-CDRT4 CDR2 GCFC2 MUS81 PELI2 NOTCH2 AC007405.3 NPEPPSP1 JAK2
PAWRP1 FOXN3-AS1 AP001318.1 LIG4 CLTC ENSG00000280186 AL445645.1 ANTKMT AC002480.4 ADSS1 RNU2-63P AC009654.1 ADAMTSL2 TOP3B STK26 E2F5 ERFE PPP1R2 RMND5A ZBED6 KIF2A SINHCAF LARP4B FAM13B ZBTB44
CLN6 IL13RA1 STT3B CHSY1 SLC6A13 BCL3 LINC01816 ARF5 NOC2LP1 ENSG00000236090 PROC ZMYM4 ENSG00000233797 CDC42BPB ELAVL1 SNX9 BUD13 PSMA1 TRIO SOCS5 LINC01089 CDK4 LOC124904039 EXO5 AGPAT3
TRMT10B ADRA2B SRC WASHC2A PRKAB2 PPEF1 ANKZF1 C1QL1 RNF220 JSRP1 LOC101928525 CST1 DACT3-AS1 B3GALT6 MIER2 HOMER3 TMEM242 ENSG00000276229 NPHP3-AS1 ALKBH4 SNORD26 SSR1 MAPK9-DT ENSG00000255517 SNHG26
PARP8 MTCO2P5 GEN1 CCAR1 ENSG00000265028 EPHA4 CPEB2 DNAJC27 ERP44 NPIPB2 MIR7155 AL008638.4 AGPAT1 AC093152.1 HTRA2 GOLGA5 DDX51 TARBP2 AC011498.2 TTC9B PPM1J DHX57 AC092078.1 TXNDC12 MEX3D
HNRNPF ASB6 STMP1 AP2M1 FKBP15 DHRS4L1 FNDC10 BMP2K ETV4 ADORA2A RNA5SP267 HBP1 RASSF4 RPL22L1 DDX41 DTX4 NFATC2IP PPIH POP7 MTHFD1L N4BP2 TMEM41A BCAN-AS2 CCDC159 ST20-MTHFS
ANKMY1 PXK NDUFB2 RCOR1 TRAPPC6A NT5C MYL6B-AS1 DENND1A SLC5A6 CDNF RASSF7 CENPX HMOX2 MIR137HG CLIC5 MSI1 KATNAL1 AC135048.3 AC012676.3 CT75 AL583810.2 LLGL2 MAPK6 MAGI2 SP1
LOC101928053 MRPL40 USP21 SLC24A1 STX5 CFAP418 CLDN11 C6orf89 AGRN OSER1 AL034548.1 ELOVL1 PAH KIAA1328 HCN3 CAPRIN2 DEDD JKAMP TTLL7 USP34-DT TNS2 SPATS2 SRSF11 MTX1 DENND3
TRIM58 COX7A2L AC010271.2 TARDBP PPA1 YWHAE CROCCP3 LACTB2-AS1 PPP1R11 MRAS COMMD5 MIB1 SMC5 ETFRF1 ENSG00000224277 NUP54 SLC26A8 ZNF329 TOE1 CAD EPHB4 DDX39B WNK1 UQCRC1 TBC1D12
PDE4A SLC25A30 SEC24B-AS1 PARN RIDA CHMP1A TBC1D24 ENSG00000234336 FAM171A2 TRIM11 ENSG00000226355 UGDH DNAJC2 RPAP1 SLC1A5 ZNF783 CSRP1-AS1 ENSG00000186184 CCNI GNRHR2 TCAIM KRTAP19-6 GDF15 BMP8A FAM131B-AS2
WDR11-DT SCARNA17 NOP14 ZSCAN32 ENSG00000272524 FXR2 ATF2 ZNF703 FBXO27 NKX6-1 RUNX3 TMED8 TASP1 CIMIP2C CARM1 CC2D1A SSH1 MDFIC ENSG00000260778 MED20 IRS1 LINC02069 UNKL ENSG00000203546 DPY19L4
LINC00885 FBXL8 AIF1 ZFAND3-DT ENSG00000249669 UBE2G2 IRF1 ENSG00000279491 SYTL2 ENSG00000255910 L3HYPDH PRPS2 SFRP2 TCAP ENSG00000239445 ENSG00000275559 TMEM130 ENO1 GMPPA AC091271.1 KIAA0232 CIAO2B UBAP1 NCKAP1L NEIL1
NUP214 EMC6 NDUFS3 TSSC4 SOAT2 ENSG00000216560 LRRFIP1 LOC124904544 RAB3IP-DT CS ADAMTS19 AL022313.2 CC2D1B MAN2B1 ENSG00000273007 ENSG00000273062 ASCL2 ABCB10 MAMDC4 AC114271.1 B4GALNT1 SMYD5 E2F4 CHST7 ERG
PSMB10 AC010538.1 IL11RA CCDC15 MATCAP2 YIPF6 RPS10 ENSG00000278217 CDK8 DHCR7 PRSS35 CPN2 GTF3C2 NEPRO-AS1 HK2 MBD3 XRCC5 WASHC5 ADM2 SMIM15 RFX1 RSPH1-DT NAE1 SLITRK5 SEC22C
UBE2L5 ADGRG1 ENSG00000260352 LZTS3 CD320 CARS1 NUBPL HEATR5A GNPNAT1 ZNF445 SAC3D1 MIA2 DTWD2 TEX14 ENSG00000253320 AFG3L2 ZCWPW2 MIEF2 ARL6IP5 XPO6 SQLE MOB1A FAM135A-AS1 SPAG7 MTERF1
ENSG00000228043 PPP1R35-AS1 MTUS1-DT ALG12 SRSF8 TMEM18-DT HNRNPK RPS15A AARS1 SLC35D2 ACTN2 EPIST ENSG00000225486 RALA L3MBTL4 DCTN5 NEK7 SNORA57 USP48 ENSG00000273217 JMJD7-PLA2G4B SLC30A6 PTPRCAP ENSG00000270761 GMIP
ACTA1 MXRA8 GLIS3 ISL2 GAN UBAP2L ZDHHC4 ACTR3C AL135905.1 ENSG00000215158 ENSG00000260430 ZNF213-AS1 UBE2Q1 DENND5B GLMN TFRC LINC00484 PDGFA GATA6-AS1 FAM167A CTIF TMEM50B ENSG00000239881 PRRT1B IAH1
WWP2 ULK1 AC027682.2 ABTB2 ROSSALIND G6PC3 GORASP1 ENSG00000261557 AL353803.4 CDAN1 KANSL3 ENSG00000270177 MUC3A GCC2-AS1 BCL7C SMG7 KCTD19 COG3 SFMBT1 JOSD1 AC084018.1 SLC2A14 CYB561 TNRC6C ARRDC3
SLC35A1 PAX8-AS1 ZFYVE28 CIAO3 DST ATF7 USP9X TEX101 MFN1 PGBD5 AC106739.1 CETN3-AS1 RN7SL263P NTPCR RPS10-NUDT3 CSPG5 FXYD1 TMEM240 CFAP68 IDH3A LOC124903257 HBD RUVBL2 ZNF638 NICN1
SEMA5B DDX1 PYGB SELENOW MPHOSPH9 NDUFA10 FANK1-AS1 POP1 MIR93 RWDD2A COL6A3 PRPF4 LGR4 UBE2E2-DT ABCF1 ENSG00000251467 TTC41P EMG1-1 PABIR3 RPS5 LOC100507053 ENSG00000267561 LOC101927822 LINC01767 POFUT4
FAM86DP ENSG00000267239 PLXDC1 PANK2 STX1B CZIB-DT ENSG00000234315 AL136301.1 SMAD3-AS1 TMEM121 RBM12 CFAP263 ZNF687-AS1 SS18L2 TBC1D2 CFAP298-TCP10L DNTTIP1 CSNK2B PTHLH RNU2-37P ATP11A RCBTB1 GOLM2 TLE5 AHRR
AC010319.3 KANSL1 ATP8B3 NRIP3-DT HEY2-AS1 AC004825.2 MDFI TFE3 FURIN SESTD1 SCAMP1 AL137802.2 DCAF1 PCDH1 INO80E ERCC2 TCF4 Z98752.4 RPL7 RNASEH2A CEP78 PGAM1 HCFC1R1 ENSG00000259347 DAP3
RNF38 SLAMF1 MYSM1 VKORC1 ENSG00000166272 FAM174C RN7SL645P ENSG00000251604 GGA1 AC053503.5 RHPN1 LINC02846 RPP21 SFXN5 ZFAT COQ7 NPW ZPR1 ARC CHROMR RNF208 RMI2 MAN2C1 ADARB1 CFLAR
RPS9 CRBN VPS50 IPO9 OLFM2 DPY30 PTGFRN AMN CCDC51 NEK1 ASAP1 ENSG00000243993 ENSG00000238041 ENSG00000249846 LINC01823 CCT6P3 RPL4 LRRC8C-DT EGLN2 TRIB1 KATNIP MALAT1 BOLA1 ZMYM6 RNVU1-6
MAP3K11 MCM7 AL034428.1 HAUS2 NEK10 ENSG00000254054 USE1 PTPN23-DT AC004895.1 PELP1 AC022154.1 CALML4 ZNF148 CBX6 AC119427.1 USP1 SALL4 NDUFB2-AS1 IQANK1 ZCCHC18 AC004771.3 PAPPA2 ENSG00000283321 PITPNA-AS1 EIF4G1
PAPLN AC245014.3 FGFR1OP2 ACADS OSTF1 TBC1D8-AS1 PACSIN1 RBBP8NL ENSG00000277599 WFDC1 SPRYD3 FAM193B IER5 SELENOM MAP2K7 SLC39A14 KCNU1 ENSG00000180071 STIM2 ARRB1 FBXO30 RTN4RL1 USP22 SORCS2 FNDC4
C1orf174 ABCC12 AC090109.1 HLF ENSG00000225978 ENSG00000279689 SPACA6 SLCO4A1 HBS1L GFRA2 TTLL10-AS1 ZNFX1 TUBB DNAJC30 GPR161 TLL2 AC004528.2 MT-ND2 PLPBP PCSK1N ENSG00000267110 CAP2 EVA1B NUDT4 ENSG00000257327
HSPA9 CDKN2B-AS1 LDLRAD4 PAXBP1 RNU2-60P MCM3AP-AS1 PRDM10-DT ENSG00000227946 TLK2 CAPN5 BCOR ZSWIM1 TXNDC17 PMPCA CCDC112 LTBP1 TRIM52 ZSCAN5C AC012306.2 MOSMO ZNF746 ENSG00000259060 HACD2 UAP1 LOC124904411
LHX3 ENSG00000242948 SPSB3 ESYT1 SIX4 ENSG00000258101 FAM8A1 ARRB2 CHD7 ANKHD1 DYM ENSG00000277602 ENSG00000246263 ANAPC11 MTCO1P45 OBSCN-AS1 SLC38A5 CHCHD10 C6orf132 SNX3 AL049597.2 ENSG00000184068 PGRMC1 GLUD1P3 FAR1
AC098934.4 CLIP2 AL139286.2 KCNJ6 CALU EPB41L5 USP21P2 DCTN6 PCYOX1 ILRUN FAM47E-STBD1 RCAN3 CALN1 RAB5C USP34 CD151 DNAJC10 HELZ2 MGAM POLR2D AC048387.1 CARMIL1 ENSG00000224887 ENSG00000254678 STAG2
ENSG00000223725 CD99L2 ARHGEF12 LINC01547 SLC38A12 SHMT2 DPM2 ARAP2-AS1 ENSG00000231566 PER3 ADAMTS4 ODC1 PPP1R18 WDR25 SERHL2 CRLF3 KAT6B KMT2C TINCR MOCOS RBPJL CATSPERZ HBM ITPKB TMEM74B
RPS4XP16 YAF2 BCL2L1 LOC101927572 SULT6B1 POT1 LMTK3 PRKY COX8C LOC105378305 SULF2 AC136285.2 BCL9L SMARCC2 DOK5 SZT2 SIRPG ENSG00000267737 FBXO21 EIF3J STRADA CEMIP PUS1 CDC50A HPS4
NME1 TAS2R1 TSHZ3 CNIH3 U2AF2 NUDCD3 ADAMTS16-DT AL512652.1 ENSG00000272192 ELOVL4 CRIP1 CYP46A1 AF067845.5 LSM3 ENSG00000260729 KLLN AC005785.1 RRP7BP E2F3 FAM110C GNA11 CCND1 DHX40 PRKAR1B COPB1
AMOTL1 VSIG10 ENSG00000230021 MSRB2 FNBP1L ABI2 ENSG00000275630 CYCS CPLX3 KIAA1755 SERPINB1 SLMAP ENTPD4 ZNF219 PRTFDC1 AP000347.2 TFIP11-DT ENSG00000229167 HJURP POLR2J VDR RDH13 ZDHHC22 IFT20 LINC01460
MIR451B EIF4B GUSB SCARNA2 AC145207.7 DUSP23 SDHAP4 QPRT SLC44A4 PAX5 ZNF185 AC008738.5 FBL INO80 URB2 CLPP MYO3A HS6ST1 ENSG00000232559 MIR602 UQCC5 KCNT2 DLG1-AS1 RFC4 NAA38
TMEM101 ZBTB21 SDHAF4 AL596094.1 ACTN4 HDDC2 ENSG00000236153 HMGN2 DNAJC11 LYNX1 C21orf91 PLCD1 ENSG00000273677 AC008443.3 PHLDA1 BMAL1 TMEM198B ADGRL1-AS1 ARAP1 FOCAD-AS1 ZNF69 ZNF354A NALF1 HMG20B SYN3
UBP1 EBP ERICH3 USP12 PRKAR2A BMP8B ENSG00000258072 PRODHLP SAMD5 PPP4R1 TBCEL RASAL2 AF127577.2 ENSG00000249572 ZNF488 H2AC9P EMX2OS NEK3 CCDC186 WNT2B ABHD14A COX17 SLC25A17 ENSG00000263366 GSTA4
RNVU1-14 DCLRE1A SMTN MARCHF6 NQO1 GSDMB TTC19 AP1S1 VIRMA-DT PSD2-AS1 TMED2 INCA1 TSPAN31 ALG6 FCSK DCK GJC1 ENSG00000257666 BAIAP2L1 FAM117B TMPRSS7 GTF2IRD2B ARHGEF40 LOC105369167 HRAS
FHOD3 CYREN ACTG1P25 ASPHD1 SPATA2L MAP3K3 P4HA1 DPYSL3 KREMEN2 ID1 ENSG00000275372 MRNIP-DT SAMD4A RPH3AL SYNGR4 PEX26 MRLN RALGDS BSN-DT HCG15 AC106729.1 NBN C11orf68 CHTF8 ARMC5
ENSG00000283016 OAT LINC02971 DDX21 AL392083.1 LINC02725 DYNC1H1 SPATA33 ENSG00000272205 AL356488.2 TUBA1B PTOV1-AS1 MDGA2 XPNPEP3 TOR4A RP9 VPS13A RNY1 NPLOC4 KRT8 LMNTD2 HERC4 COL6A1 COLQ DCXR
SNX1 RXYLT1 ENSG00000164393 SLC16A2 SLC38A11 ENSG00000268061 C7orf25 JAG1 TRAPPC8 AGBL1 YPEL4 ENSG00000228703 FZD4 PLSCR4 STAMBP RRN3 CLN5 RBBP6 PABIR2 AC009948.3 ENSG00000224311 AC099811.5 PRKN CRK TRIQK
C11orf58 GSTO2 C9orf78 ENSG00000250159 RPL27A ZNRF3 FBLN7 RASAL1 KLF2-DT AP003472.2 H1-4 DRC4 NF1 AP001547.1 LRWD1 CNPY1 LEMD1 REXO2 ENSG00000258776 ZC3H12C C19orf47 IL17D TIMM8B MIR4309 NPTXR
ZNF747 BMP4 STAT5B SYCE2 HNF4G PPP4R3A LUC7L NUP155 TAF13 C1orf53 MRPL34 POU2AF3 PRAME SLC25A20 ENSG00000282527 ENSG00000242951 AL354811.1 AP000781.1 APLF SCML1 LSR CAMKK1 KDM2B H2BC12 PCBP1
ATF3 PIGP ENSG00000205716 ANO7 SCAMP2 ZFPM2 PEPD NLRP10 PIWIL4-AS1 SOX2-OT YY1AP1 LYPLA2 RUSC1 BTBD16 ENSG00000217801 ENSG00000227953 MTFR1L SLC29A4 PDIA4 CRIP2 P2RY1 DTX1 MIR125B2 CENPN GLRA1
SNX6 ZFTRAF1 GDPGP1 ALDOA SH3PXD2A DNAJC25 AC128709.1 ZNF18 ENSG00000261886 SLC52A2 HSPA1A LOC101928819 LSM14A MRPS31 ANLN TMOD1 SLC12A9-AS1 MEGF11 USH1G SGTB QSER1 CCNT2 HDLBP CAPZA2 CALHM5
MTMR3 EOGT BHMT2 PEX11G LARP7 WDR37 PTPRS SCRN3 TK1 TCTN1 STRN4 ENSG00000274730 DCAF8-DT ATP6AP2 DGCR8 KCNN4 TRIM65 RAP1A ENSG00000159712 SERPINB6 CBX3P2 RUNDC3A WWP1-AS1 SMC6 RAB32
ENSG00000124224 TRIM6 LRRC37B AHCYL1 ZNF529 COIL RFXAP AC020656.1 HELZ ST8SIA1 CNIH2 AGK SESN2 TRPC3 DYRK1B GRIN2C ENSG00000261071 EPM2A CENPP LINC01703 HACD3 MAFG XIST ZNF280A GPR139
MIR9-1HG MIR1915 GRAMD2B TEKTIP1 DICER1 COL4A3 SNX27 PRR3 NADK2 PLEKHF1 DRG1 SLC38A3 ANKS3 RRP12 MAPK3 AP001363.2 DCUN1D3 ACOXL ENSG00000271888 ENSG00000255921 LIN7A LMNB1-DT ARFRP1 RABGAP1L-AS1 CCT8
GRPEL1 TAOK1 CSGALNACT2 HGH1 SGCB FAM228B FBXW11 C10orf143 SLC25A42 AC025287.2 PEX10 UBB PRSS21 IFI30 AP1G1 YIPF3 MRPS24 ERICH6 ALKBH3 ENSG00000280187 POLG-DT ENSG00000266473 LOC124907880 AC022144.1 CLOCK
ALDH1B1 TRMT44 LOC102723324 ATG16L2 WASHC2C DPH6-DT ARHGEF17 TIAL1 DDHD1-DT FOXK1 PBX2 ZNF646 NPHP3 ENSG00000197943 FGF8 NVL MTARC1 SRCIN1 CEP128 CRACR2A TAF8 HASPIN LARP1B MMP14 KLHL12
ENSG00000158747 AC010973.2 MKRN1 ENSG00000227398 ENSG00000260233 MEIOB MYO19 ITGA2 FLII OGFR-AS1 ZNF385A IDS ABCD3 R3HCC1 MIR3912 WWC2 CHN2 ZDHHC13 TNFAIP3 LHX4 CISH CASKIN2 ARB2A PIGV MRPL4
ZSCAN20 OSGIN2 CCNYL1 KCMF1 MIR3180-4 VPS36 HNRNPA2B1 ZNF395 RBM6 RNU6-672P PTPRR ITPKA UMLILO HLA-DMA NOX5 ATL2 TMEM256 DCAF7 CRYBG3 ZYG11B CADM2 TTC28-AS1 ZNF677 MECP2 GOLT1A
ALKBH6 TTPAL ENSG00000177770 RWDD4 MTG2 TCHP PTPN6 RNU6-370P SURF4 DUS4L KLHL26 CRY2 TRIP6 CPEB4 COX18 CNTN4 MIR199B HOOK2 LINC00567 AL133215.1 HYAL1 ABHD12 PODXL TMEM106C KCNIP3
SDF2L1 KCNH5 MVD RBKS DENND4A ORAI2 CISTR RNF214 AC001226.1 CFAP418-AS1 MARCHF10-DT HMGB1P34 LAMB1 TDRD3 TRBV20-1 SNAPC3 PSD2 NFE2L2 ALS2CL ENSG00000232909 AC008264.2 ABALON ST6GAL1 KCNAB2 SALL2
MIR34C LOC100128093 ZNF503-AS2 ABHD1 CA8 COQ7-DT YAP1 RAD51D ENSG00000279781 TTC17 TENT4B FBXL2 ENSG00000268148 COG2 ENSG00000279905 AC007283.1 HIF3A THY1 ENSG00000229017 KLHDC8B CLIC1 SAMD14 ENSG00000263551 ENSG00000270775 PHC1
IRF2-DT TP53I13 ATP10D FBXO3 DHX32 SH3BP2 DDI2 HSD17B14 LOC101929657 RPL23AP6 POLA2 THRAP3 CSNK2A2 LINC00244 CASTOR3P LOC124904048 RSBN1L ENSG00000259709 SLC30A5 TRMT10A PRR14L RASGRP3 RPL5 RNPEP MAP3K2
SMPD3 USP27X RNF139-DT NRM PLXNB1 ENSG00000261691 ENSG00000231881 AC005280.1 FLOT1 ZSCAN2 WNT11 PAIP2 ENSG00000276116 KCTD1 EFHD2 NMU KIAA1671 ANKRD16 PTPN4 CPNE9 TECPR1 PAQR5-DT RPL17-C18orf32 SLC5A3 ENSG00000244036
C19orf25 VPS37B GTF2A1 LINC00877 NSD2 MIR4515 IL11 ENTPD1-AS1 DNAJB4 LOC101926907 SGMS1 ENSG00000236199 RN7SL455P TRMT6 PDE5A FBXL19-AS1 LOC100421782 TMEM94 COMMD10 EFHC1 ADCY7 SLC25A51 SIRT3 HAS1 DMC1
THOC6 PAPSS1 VASP EXOC7 HERC3 RNF32 MRPL51 ENSG00000259440 MAPK1 EIF1AX GPRC5B ZC3H12A C14orf93 PCMT1 PTPRD-AS1 RBM3 ENSG00000224128 ARV1 ANKRD6 ACSF3 FN1 ZNF487 AL033381.2 ENSG00000225336 AC011462.3
MASP2 ZMIZ2 ENSG00000232412 GEMIN4 CHD1L PPP1R1A TMEM92 AC069213.1 PDS5B MICU1 ENSG00000196605 SEPTIN1 ENSG00000226856 DPAGT1 KCNIP2-AS1 DDX39B-AS1 ENSG00000275134 CDIP1 EFEMP1 C6orf62 PRDM4 FAAP100 ENSG00000262304 TRIM7 BANP
STYX GPR108 MPC2 ZNF622 SIRT1 UBE2C PPP2CA E2F7 PPIP5K2 ZBTB42 CCDC88C-DT PRR5 UBXN2A SLC8A2 PLD3 PMEPA1 CHST11 ENSG00000267278 MIR150 STOML1 CEP72 LOC101927793 RNU2-58P ZEB2 ENSG00000280916
RAP1GDS1 CDR2-DT GCGR UBR5 OXLD1 AC068205.1 TM2D3 RABEP1 ITGAE BCYRN1 FOXF1 AC004471.2 EXOSC1 GALNS ZMYM1 GALP ZNF689 MAPKAPK2 SOCS2 MRPL36 MIR1-1HG RNU6-629P TLNRD1 CLDN1 RNU6-1276P
PRSS27 CASZ1 HJV FOXN4 FAM169A AC145207.1 TMEM59L RHOBTB3 B3GALNT2 AL449423.1 AC018450.1 ECI1 TMEM179B HEBP1 GTF2IRD2 ENSG00000255045 MIR5696 AC013731.1 DNAH9 PIPOX ACAT1 XPOTP1 H1-9P SLC16A4 PPP3R1
RFX2 AC010735.2 IGF2R RNVU1-19 SLC38A2 TULP1 CCDC127 RMDN2 CENPO SOAT1 ZBTB7B HAAO UNC50 USP30 ETHE1 H2AC17 SCN8A RBM43 RNF212B RER1 MROH7 FOXA3 CACFD1 EPHB6 ABCA5
RRP1 EP400 RRAGC-DT DNAJC5B IRF7 RBL1 STYK1 GPR35 TAF5 ENSG00000176700 SRRM3 RCN1 CEACAM21 GPC1 NIPA2 CLDND2 DYRK3-AS1 FGFR2 PTPRZ1 ENSG00000255292 FNDC11 ZNF106 ANKRD27 COPS6 CPSF1
MORC4 CEBPZ ZNF200 CNOT12 HNRNPUL2 RNASE4 LINC02593 LINC02609 ZFP36L2 ENSG00000272980 ATP6V0B ENSG00000267282 CLEC4OP STARD6 FRG1 ZNF747-DT RAD21-AS1 DOK4 STX5-DT TXN2 FAM217B HBB TUBGCP6 RPS16 MRPL1
RNF170 DCXR-DT MYLIP ZBTB41 SLC45A4 FBXL15 TRIP13 MAMSTR CALM1 PLAU RPL31P16 SRP68 VAMP7 FRMD3 IKBKG RNF166 SRSF3 PSMD14-DT PYCR1 CPAMD8 SLC22A17 TUBB3 ZNF770 ENSG00000257155 AC020978.4
HPN AC254629.1 HK1 ERLIN2 AC110769.2 ENSG00000262879 S100B ARHGEF19 RN7SKP175 SNORD27 ATL1 ENSG00000237753 ENSG00000229107 CXXC5 AC113145.1 KDELR1 RETREG3 TMEM250 SLC1A4 SRD5A1 AC036214.2 PKIG ALS2 FOXO3 DPEP1
DPH7 SYNJ1 VHL AMDHD2 TPRG1L TMEM14B-DT NDUFA3 ARHGAP29 TEC LRR1 IKBIP ARHGAP26 RIPOR3 PRR5-ARHGAP8 CLCN6 NDUFAF7 RBL2 ATG4D PARP2 PKNOX2-DT CBX1 EIF4A3 ACYP2 ATP6V1A GLIPR1L2
AC069234.3 ENSG00000232144 IFRD1 PIP4K2B ENSG00000236021 LIN7C CTDSPL MSH5-SAPCD1 TUBB4B EIF4A2 TRIP12 CPPED1 OGFOD3 NCOA5 GTF3C3 ID2-AS1 SNRPA1 RNF141 NPHP3-ACAD11 ENSG00000218586 ITGB7 IGF2BP1 LBH AL158835.2 FLVCR2
GAB2 IST1 TFB2M LNCBRM RBP1 LIG3 ENSG00000259603 GNAS VPS35L CAPRIN1 ZNF512B AC018767.2 KAT2B AC006483.2 CREB5 PROKR1 HYAL2 YBX1 DKK1 STK40 CPEB1 EHD1 ENSG00000234607 IPO11 ALDH18A1
RABGAP1L-DT PACSIN2 MTHFS ZFAND3 AL161785.3 ENSG00000197912 ENSG00000273154 C21orf58 FN3K LOC124900193 FBXL14 RAB35-AS1 AP000721.2 PDCD2 CLPB MRPS18B ZBTB26 GAS6 CARD8 AC109322.1 GLOD4 HEATR5A-DT HIC1 LTBP4 RBP4
AC002401.1 AMOTL2 LRRC4B ATP1B1 CNOT7 SEZ6L2 REL-DT NR2E1 ENSG00000215878 MACROD1 PITPNB TP53BP1 FBXO2 PWWP2B SP4 FRMD8 GNL3 HIVEP1 ZBTB9 ING2-DT UBN1 ERF FAM199X LINC02870 GK5
ZSWIM7 AC116036.2 NRDC STK24 ENSG00000223799 HBEGF AC022336.2 MEX3B ENSG00000213999 PRICKLE3 STX16-NPEPL1 MAP4K4 ENSG00000231147 SBK3 AL732323.1 ENSG00000244300 LINC02226 ACTR10 ENSG00000272647 JAM2 COPS3 DRC3 HSD11B1-AS1 YKT6 EIF4H
SMCR8 LINC01607 ENSG00000215464 NCBP1 CYP20A1 GDF6 MCPH1 CSRNP1 RNU5A-1 TNS1-AS1 ENSG00000224086 SLC38A10 OR7E14P NAT14 PUS7 TTC7A TP53TG1 LINC01126 EMG1 TEX38 TOX SEH1L WDR77 VEGFC METTL3
ACSL4 VEGFB H3C9P ELOC MORF4L1 DNAJB14 ENSG00000204188 ENSG00000258924 SERINC2 FOXL2NB SUGCT JMJD8 AGXT2 BLM ADHFE1 CEP70 UBQLN1 PRUNE2 KIAA0586 ENSG00000253582 AURKAIP1 SEMA4C ENSG00000261725 EWSR1 CHST15
AFMID RHOBTB2-AS1 DHRS2 ENSG00000259753 AC015871.4 ENSG00000270433 RAB35 ENSG00000280417 MIR4710 PIM3 AMOT DBNDD2 MIR3188 SCMH1-DT PLK2 PLD5 PRPS1P1 GDAP1 AC022893.2 OSCAR EIF4E TMED3 EXOSC4 TPTEP1 TP53INP1
